Organism: Macaca mulatta
Source: Gene Ontology annotations
Aspect: molecular function
Evidence codes: IBA biological aspect of ancestor; IEA electronic annotation

Genes annotated directly (2):
- RADIL (Rap associating with DIL domain): enables, IBA
- F7HJH1: enables, IBA; IEA

Genes annotated directly: enables, IEA (26):
- ATG16L1 (autophagy related 16 like 1)
- GNB3 (G protein subunit beta 3)
- PREB (prolactin regulatory element binding)
- EPRS1 (glutamyl-prolyl-tRNA synthetase 1)
- GNB1 (G protein subunit beta 1)
- MARCHF5 (membrane associated ring-CH-type finger 5)
- IARS1 (isoleucyl-tRNA synthetase 1)
- LCP1 (lymphocyte cytosolic protein 1)
- STOML2 (stomatin like 2)
- RRAGB (Ras related GTP binding B)
- FLNA (filamin A)
- POU4F1 (POU class 4 homeobox 1)
- BECN1 (beclin 1)
- FNBP1L (formin binding protein 1 like)
- ULK1 (unc-51 like autophagy activating kinase 1)
- HSP90AA1 (heat shock protein 90 alpha family class A member 1)
- RRAGD (Ras related GTP binding D)
- RASA1 (RAS p21 protein activator 1)
- GNB2 (G protein subunit beta 2)
- ARHGAP19
- AIMP1 (aminoacyl tRNA synthetase complex interacting multifunctional protein 1)
- SPTBN1 (spectrin beta, non-erythrocytic 1)
- GOLGA4 (golgin A4)
- ATG14 (autophagy related 14)
- RRAGC (Ras related GTP binding C)
- AMBRA1 (autophagy and beclin 1 regulator 1)

Further genes annotated to more specific terms (236):
ABCA1, ACAP2, AKAP13, ALS2, ALS2CL, ANKFY1, ANKRD27, AP1G1, AP3M1, ARHGAP1, ARHGAP44, ARHGDIB, ARHGEF16, ARHGEF2, ATP6AP1, BICD1, BICD2, BICDL2, BRK1, C7H15orf62, C9orf72, CCDC186, CDC42EP1, CDC42EP3, CDC42EP4,
CDC42SE1, CDC42SE2, CHM, CIB1, CIMAP3, CORO1C, CSE1L, CYFIP1, CYFIP2, CYRIA, CYRIB, DAAM1, DAAM2, DENND10, DENND1A, DENND1B, DENND5A, DENND5B, DGKI, DIAPH1, DIAPH2, DIAPH3, DNM1L, DOCK1, DOCK10,
DOCK2, DOCK3, DOCK4, DOCK5, DOCK7, DRC4, DVL2, DVL3, ECT2, EHBP1, EHBP1L1, EHD1, EPS8, EVI5L, EXOC2, EXOC5, EXOC8, EXPH5, F6UKE7, FGD1, FGF17, FMNL1, FMNL2, FMNL3, GAPVD1,
GARRE1, GGA1, GGA2, GGA3, GIT1, GIT2, GOLGA5, HACE1, HPS4, HPS6, IFT20, INF2, IPO11, IPO13, IPO4, IPO5, IPO7, IPO8, IPO9, IQGAP1, IQGAP2, IQGAP3, KIF3B, KNTC1, KPNB1,
LOC695887, LRRK2, LZTR1, MAPKAP1, MICAL1, MICALL1, MLPH, MTSS2, MYCBP2, MYO1C, MYO5A, MYO5B, MYRIP, NCF2, NCKAP1, NDC1, NDRG1, NGFR, NOX1, NOXA1, NUTF2, NXT1, OCRL, PAK1, PAK2,
PDE6D, PEX5, PEX5L, PFN1, PICALM, PIH1D2, PKN1, PKN2, PKN3, PLCE1, PLEKHG1, PLEKHG2, PLEKHG3, PPP6R1, PRKCH, RAB11FIP1, RAB11FIP2, RAB11FIP3, RAB11FIP4, RAB11FIP5, RAB34, RAB3GAP1, RAB3GAP2, RABGAP1, RABGAP1L,
RAF1, RALBP1, RANBP10, RANBP17, RANBP2, RANGAP1, RANGRF, RAP1A, RAP1GAP, RAPGEF4, RAPGEF6, RASGRP3, RASSF1, RBSN, RCC1, RCC2, RGL3, RGP1, RHOBTB3, RIC1, RILPL1, RILPL2, RIMS1, RIMS2, RIMS3,
RIMS4, RIN1, RIN2, RIN3, RINL, RNF152, RNF41, ROCK1, ROCK2, RPH3A, RPH3AL, RPTOR, RTKN, RUSC2, SGSM1, SGSM2, SGSM3, SH3BP4, SIKE1, SOD1, SORL1, SRGAP1, SRGAP2, STRIP1, STRN3,
SYTL1, SYTL2, SYTL3, SYTL4, SYTL5, TBC1D13, TBC1D20, TBC1D21, TBC1D30, TBC1D7, TMEM127, TNFAIP1, TNPO1, TNPO2, TNPO3, TRIP11, TSC2, TSPAN6, UNC13D, USP33, USP6NL, VPS39, VPS9D1, WAS, WASF1,
WDR44, WHAMM, XPO1, XPO4, XPO5, XPO6, XPO7, XPOT, YIPF1, YIPF2, YWHAH

GO term: GTPase binding
Binding to a GTPase, any enzyme that catalyzes the hydrolysis of GTP.
Identifier: GO:0051020
Parent terms: is a enzyme binding
Child terms with annotated genes: small GTPase binding (239)
